# il12rb1

Organism: Homo sapiens
Source: Harmonizome dataset GeneRIF Biological Term Annotations
Set type: biological term
Association: gene-biological term associations from literature-supported statements describing functions of genes
Measurement: association by literature curation

interleukin 12 receptor, beta 1. The protein encoded by this gene is a type I transmembrane protein that belongs to the hemopoietin receptor superfamily. This protein binds to interleukine 12 (IL12) with a low affinity, and is thought to be a part of IL12 receptor complex. This protein forms a disulfide-linked oligomer, which is required for its IL12 binding activity. The coexpression of this and IL12RB2 proteins was shown to lead to the formation of high-affinity IL12 binding sites and reconstitution of IL12 dependent signaling. Mutations in this gene impair the development of interleukin-17-producing T lymphocytes and result in increased susceptibility to mycobacterial and Salmonella infections. Alternative splicing results in multiple transcript variants. [provided by RefSeq, Feb 2014] (NCBI Entrez Gene Database, 3594)

Genes (8):
IL12A, IL12RB1, IL12RB2, IL1B, IL4R, TLR9, TNF, TSLP
